# somite 22

Organism: Mus musculus
Source: Alliance of Genome Resources curated wild-type expression
Aspect: anatomical structure

Genes expressed here (5):
- Hoxd8 (homeobox D8): (TS15, RNA in situ) PMID:11311170
- Pax1 (paired box 1): (TS15, RNA in situ) PMID:7915533
- Hoxb8 (homeobox B8): (TS15, RNA in situ) PMID:11311170
- Hoxa9 (homeobox A9): (TS18, RNA in situ) PMID:40082722
- Hoxc8 (homeobox C8): (TS15, RNA in situ) PMID:11311170

Identifier: EMAPA:16604
Parent terms: is a trunk somite; part of trunk paraxial mesenchyme
